# Bromazepam

Organism: Homo sapiens
Source: Harmonizome dataset DrugBank Drug Targets
Set type: drug
Association: protein-drug associations by manual literature curation
Measurement: association by literature curation

Genes (20):
- CYP2E1 (cytochrome P450 family 2 subfamily E member 1)
- GABRA1 (gamma-aminobutyric acid type A receptor subunit alpha1)
- GABRA2 (gamma-aminobutyric acid type A receptor subunit alpha2)
- GABRA3 (gamma-aminobutyric acid type A receptor subunit alpha3)
- GABRA4 (gamma-aminobutyric acid type A receptor subunit alpha4)
- GABRA5 (gamma-aminobutyric acid type A receptor subunit alpha5)
- GABRA6 (gamma-aminobutyric acid type A receptor subunit alpha6)
- GABRB1 (gamma-aminobutyric acid type A receptor subunit beta1)
- GABRB2 (gamma-aminobutyric acid type A receptor subunit beta2)
- GABRB3 (gamma-aminobutyric acid type A receptor subunit beta3)
- GABRD (gamma-aminobutyric acid type A receptor subunit delta)
- GABRE (gamma-aminobutyric acid type A receptor subunit epsilon)
- GABRG1 (gamma-aminobutyric acid type A receptor subunit gamma1)
- GABRG2 (gamma-aminobutyric acid type A receptor subunit gamma2)
- GABRG3 (gamma-aminobutyric acid type A receptor subunit gamma3)
- GABRP (gamma-aminobutyric acid type A receptor subunit pi)
- GABRQ (gamma-aminobutyric acid type A receptor subunit theta)
- GABRR1 (gamma-aminobutyric acid type A receptor subunit rho1)
- GABRR2 (gamma-aminobutyric acid type A receptor subunit rho2)
- GABRR3 (gamma-aminobutyric acid type A receptor subunit rho3)

Link: http://www.drugbank.ca/drugs/DB01558
